regulation of sequence-specific dna binding transcription factor activity
Homo sapiens, Harmonizome dataset GO Biological Process Annotations

Any process that modulates the frequency, rate or extent of the activity of a transcription factor, any factor involved in the initiation or regulation of transcription. (Gene Ontology, GO_0051090)

Link: http://amigo.geneontology.org/amigo/term/GO:0051090
Set type: biological process
Association: gene-biological process associations from curated gene annotations
Measurement: association by literature curation

Genes (336):
ABRA, ACOD1, ADAM8, AGER, AGT, AIM2, AKT1, ALK, AMH, ANKRD42, ANXA3, ANXA4, AR, ARHGEF2, ARID5B, ARRB1, ARRB2, ATF2, BCL10, BEX1, BHLHE40, BMP7, BRMS1, BTK, BTRC,
C14orf39, CACTIN, CAMK1D, CAMK2A, CAPN3, CARD11, CARD14, CAT, CD40, CDK5RAP3, CDKN2A, CEBPG, CFLAR, CHP1, CHUK, CIB1, CLOCK, CLU, CMKLR1, COMMD1, COMMD6, COMMD7, CREBZF, CRTC1, CRTC2,
CRTC3, CTH, CTNNBIP1, CYLD, CYP1B1, CYTL1, DAB2IP, DAP, DDIT3, DDR2, DDRGK1, DVL2, EDA, EDA2R, EGLN1, EIF2AK2, EP300, EPHA5, ERC1, ESR1, ESR2, FER, FLNA, FOS, FOSL1,
FOXA1, FOXA2, FOXH1, FOXJ1, FOXP3, FOXS1, FZD1, FZD2, FZD4, FZD6, GAS6, GFI1, GLIS2, GREM1, GTF2A2, HAND1, HAND2, HCK, HDAC2, HDAC4, HDAC5, HEYL, HIPK2, HMOX1, ICAM1,
ID1, ID2, ID3, IGF1R, IKBKB, IKBKG, IL10, IL1B, IL4, IL5, IL6, INS, IRAK1, IRAK2, IRAK3, ITCH, ITGB2, JAK2, JMY, JUN, JUP, KAT6A, KDM1A, KEAP1, KIT,
KLF4, KRAS, LRP5, LRP6, LRP8, LTF, MAD2L2, MALT1, MAP2K5, MAP3K10, MAP3K13, MAP3K7, MAPK1, MAPK10, MAPK11, MAPK14, MAPK3, MAPK8, MAPK9, MAVS, MBTPS2, MEN1, MID2, MISO1, MSX2,
MTDH, MTPN, MYOCD, NDP, NEUROD1, NEUROD2, NEUROG1, NEUROG2, NEUROG3, NFAM1, NFKB1, NFKB2, NFKBIA, NFKBIB, NFKBID, NFKBIL1, NGF, NHLH2, NKX2-2, NKX6-1, NLRC3, NLRC4, NLRC5, NLRP12, NLRP3,
NOD1, NOD2, NODAL, NPM1, NR0B1, NR0B2, NTRK1, OPRD1, OTULIN, PARK7, PARP10, PELI1, PEX14, PIAS4, PIDD1, PIM1, PINK1, PKHD1, PLA2G10, PLA2G1B, PLPP3, PPARG, PPARGC1A, PPARGC1B, PPRC1,
PRDX3, PRKCB, PRKCH, PRKCI, PRKCQ, PRKCZ, PRKD1, PRKD2, PRMT2, PRNP, PROX1, PSMA6, PSMD10, PTCH1, PTEN, PTGIS, PTHLH, PYCARD, PYDC1, RAB7B, RB1, RBCK1, RELA, RELN, RGCC,
RHEBL1, RIGI, RIPK1, RIPK2, RIPK3, RLIM, RNF25, RNF31, RNF41, RPS27A, RPS3, RPS6KA4, RPS6KA5, RWDD3, S100A12, S100A8, S100A9, SETD6, SFRP4, SFRP5, SGK1, SHH, SIGIRR, SIRT1, SMAD7,
SMARCA4, SMARCB1, SMO, SP100, SPHK1, SRF, STK36, SUFU, SUMO1, SYK, TAB1, TAB2, TAB3, TAF12, TAF3, TAF6, TAF6L, TAX1BP1, TCEAL7, TCF3, TCF7L2, TERF2IP, TGFB1, TGFBR3, TICAM1,
TIRAP, TLR2, TLR3, TLR4, TLR9, TNF, TNFAIP3, TNFRSF11A, TNFRSF4, TNFSF11, TNFSF18, TNFSF4, TP53BP1, TRADD, TRAF1, TRAF2, TRAF3, TRAF5, TRAF6, TRIB1, TRIM13, TRIM14, TRIM15, TRIM21, TRIM22,
TRIM25, TRIM26, TRIM27, TRIM31, TRIM32, TRIM34, TRIM37, TRIM38, TRIM40, TRIM5, TRIM52, TRIM62, TRIM8, TSSK4, TUT4, TWIST1, UBA52, UBB, UBC, UBE2I, UBE2N, UFL1, USP7, VEGFA, WFS1,
WNT1, WNT10B, WNT2, WNT3A, WNT5A, WWP2, XCL1, ZC3H12A, ZIC2, ZNF431, ZNF675
